# ZNF773 (zinc finger protein 773)

Organism: Homo sapiens
Source: ChEA3 tissue library, breast
Content: genes co-expressed with the factor in samples of this tissue

Co-expressed genes (300):
PCDHA4 ALG11 RP11-455G16.1 CDKL5 TCAF2 MYLK3 ATP10B ZNF493 WDPCP RP11-74M13.4 AL023806.1 ASB3 CFAP69 C4orf36 TOGARAM2 ZNF670-ZNF695 RP5-1000K24.2 MCF2L2 GALR1 SHISA9 SLFN12L AC008072.1 CAPS2 KLRD1 TMEM212
PPP5D1P STK33 FGF13 PARP15 RP11-484L7.2 EPPIN CRYBB2P1 ZKSCAN3 IGFL4 ZNF471 GSG1 TEX35 MTRFR CYB5R4 GADL1 ZNF519 HTN1 FAM228B CCDC125 FAM241A CYB5R5 MAB21L3 PPIP5K2 SULT1B1 L2HGDH
ORC4 TPH2 ODF2L ANKRD36BP2 KCNV1 ZNF549 AKR1B15 KIR3DX1 CCT6B CFAP92 HERC2P5 HERC2P8 CCDC122 ACOT11 ABCC9 KPNA5 EYS CDH8 GNRHR2 ATP9B AL136097.1 ERVW-1 ZNF562 CCDC30 DNAAF4
POLR1HASP ZC3H11D ASTN2 FYB2 CECR7 TTC34 ADAM32 ZNF440 INO80C FSIP2 OPHN1 COL28A1 UNC80 TMEM182 HTN3 OLA1P3 AC009060.1 CCDC144A AC017081.1 AC017081.3 RP11-111M22.2 PGM5P2 INTU AC073333.1 CSMD1
ASPA RP11-47I22.4 EFHC1 KIAA1328 ZSCAN30 FRK TMC2 DPY19L2P2 APOL4 CACNB4 CA5A PATE4 EFCAB3 ATXN3 RPS6KA5 RP11-308D16.2 RP11-169L17.3 EPS15P1 LCLAT1 EPB41L4A CYP3A5 DNAL1 AC109486.1 EFCAB12 ZNF506
BLOC1S6 OR7E94P HHLA1 AF111168.1 NEDD4 FAM169BP TCTN1 AC004813.1 RP11-153M7.3 GLIPR1L2 ZNF445 COL19A1 RP11-536C10.3 CCDC169 LINC02898 AC007326.1 TPRXL RP11-10O17.1 SPP2 CTD-2311M21.2 PACRGL UNC13C CLN5 UGGT2 ZNF383
USP33 TRMT9B BCO2 THAP6 MTO1 SCN3B KLHL33 CDKL3 ONECUT3 SLC38A6 HERC2P4 CCDC90B ZNF225 SLC4A5 POU6F2 RP11-749H20.3 CT476828.20 RASEF RDH16 GRAMD4P3 SLC6A20 CHRNA7 XKR9 TBC1D32 CMSS1
C4BPB SERTAD4BP CDC27P3 GYG2P1 FCRL5 DYNAP NPAP1 CHST6 ZNF419 RPAP2 IZUMO1 SEPTIN7P2 IQCF3 IFT81 WTIP ACSM2A CASP10 ACBD7 MIPOL1 REXO1L1P SAG NDP CECR2 RP11-726G1.1 LRRTM4
TFPI NOPCHAP1 LDHAL6CP PLEKHA5 HHLA2 ZNF891 ROCK1P1 LINC00680 HNRNPA1P54 C12orf60 C1QTNF9 CSPG4P12 PATE2 REL FGGY HLA-DQA1 AL590235.1 ANXA13 REDIC1 AC156455.2 SLC7A14 SCRN3 LYRM7 AP4S1 DNAH6
AP002962.1 AC000367.1 AC008565.1 DCDC1 RPLP0P2 CCNYL2 FBXO15 NAV3 RNF125 EYA3 AC079753.4 ZSCAN5A AC008810.1 AL135745.1 GOLGA6L2 KCTD19 BORCS8 RP11-526A4.1 PXYLP1 RNFT2 TMEM236 ARHGAP22 SLC27A5 RP11-104H15.12 TMEM45A
TMEM192 HINFP ZNF793 MRPS5 CT476828.21 CT476828.5 ZNF674 ADCY2 ARL10 MOSPD2 SLC14A2 SCART1 SLC26A8 CTCFL HSD17B2 HELB ABCB5 PEAK1 SLC44A3-AS1 AC068279.3 PDP2 MZB1 B4GALNT2 MYOM3 SCAI
ADAMTSL3 ANKRD20A19P FBXL2 RP11-307A17.2 PRDM7 GSTO2 PARP11 MORN3 CFAP221 KIAA2012 MORC4 DELEC1 TCF21 NPHP1 SCLY TMEM67 STK3 FPGT-TNNI3K EFCAB6 ANKRD20A3P FAM47E RTKN2 PIGP ZNF37A OR11A1
